Organism: Mus musculus
Source: Mouse Genome Informatics, Mammalian Phenotype annotations of single-gene genotypes

Genes whose perturbation gives this phenotype (2):
- Nog (noggin): Nog<tm1Amc>/Nog<+> PMID:16598734; Nog<tm1Amc>/Nog<tm1Amc> PMID:16598734
- Osr2 (odd-skipped related 2): Osr2<tm1Jian>/Osr2<tm1Jian> PMID:21262216

Phenotype: fused synovial joints
partial or complete absence of separations containing synovial fluid between bones
Identifier: MP:0003190
Synonyms: fusion of synovial joints; synovial joint fusion
Parent terms: is a fused joints; is a abnormal synovial joint morphology
